Structure: oral cavity
Species: Danio rerio
Database: Alliance of Genome Resources curated wild-type expression
Description: Space within the oral region.
Identifier: ZFA:0001027
Synonyms: buccal cavity; buccal chamber
Parent terms: is a anatomical space; part of oral region
Aspect: zebrafish anatomy

Genes expressed here (13):
- epg5 (ectopic P-granules 5 autophagy tethering factor): (Larval:Day 6, RNA in situ) PMID:30806141; (Larval:Protruding-mouth, RNA in situ) PMID:30806141
- krt5 (keratin 5): (Larval:Day 4, RNA in situ) PMID:33234718
- mir200a (microRNA 200a): (Larval:Protruding-mouth, RNA in situ) PMID:15919954
- spata2 (spermatogenesis associated 2): (Larval:Day 5, RNA in situ) PMID:17486545
- pitx2 (paired-like homeodomain 2): (Larval:Protruding-mouth, RNA in situ) PMID:20881290; (Larval:Day 5, RNA in situ) PMID:20881290
- irf6 (interferon regulatory factor 6): (Larval:Day 4, RNA in situ) PMID:33234718
- ccdc3b (coiled-coil domain containing 3b): (Larval:Day 5, RNA in situ) PMID:26740941; (Larval:Protruding-mouth, RNA in situ) PMID:26740941
- krt4 (keratin 4): (Larval:Day 4, RNA in situ) PMID:33234718
- tapt1b (transmembrane anterior posterior transformation 1b): (Larval:Protruding-mouth, RNA in situ) PMID:26365339
- plcb2 (phospholipase C, beta 2): (Adult, RNA in situ) PMID:21452212
- casr (calcium sensing receptor): (Juvenile:Days 30-44, immunohistochemistry) PMID:23911792
- ambra1b (autophagy and beclin 1 regulator 1b): (Larval:Day 6, RNA in situ) PMID:23348054; (Larval:Day 4, RNA in situ) PMID:23348054
- ambra1a (autophagy and beclin 1 regulator 1a): (Larval:Day 6, RNA in situ) PMID:23348054; (Larval:Day 4, RNA in situ) PMID:23348054
